chlorpromazine TTD 00007146
Homo sapiens, Enrichr library DSigDB

Set type: genes related to a drug: targets, kinase assay hits, perturbation signatures and literature links
Resource: http://tanlab.ucdenver.edu/DSigDB/DSigDBv1.0/

Genes (16):
- CYP1A2 (cytochrome P450 family 1 subfamily A member 2)
- CYP2C9 (cytochrome P450 family 2 subfamily C member 9)
- CYP2D6 (cytochrome P450 family 2 subfamily D member 6 (gene/pseudogene))
- CYP3A4 (cytochrome P450 family 3 subfamily A member 4)
- DRD2 (dopamine receptor D2)
- HTR1A (5-hydroxytryptamine receptor 1A)
- HTR2A (5-hydroxytryptamine receptor 2A)
- HTR2C (5-hydroxytryptamine receptor 2C)
- HTR6 (5-hydroxytryptamine receptor 6)
- HTR7 (5-hydroxytryptamine receptor 7)
- IDH1 (isocitrate dehydrogenase (NADP(+)) 1)
- MAPT (microtubule associated protein tau)
- NR1H4 (nuclear receptor subfamily 1 group H member 4)
- TDP1 (tyrosyl-DNA phosphodiesterase 1)
- THPO (thrombopoietin)
- TP53 (tumor protein p53)
